# embryonic camera-type eye morphogenesis (GO:0048596)

Organism: Danio rerio
Source: FishEnrichr library GO Biological Process 2018
Set type: genes annotated to a Gene Ontology biological process

Genes (13):
- lum (lumican)
- epha4a (eph receptor A4a)
- six7 (SIX homeobox 7)
- pitx2 (paired-like homeodomain 2)
- rax (retina and anterior neural fold homeobox)
- efnb2a (ephrin B2a)
- efnb1 (ephrin B1)
- znf503 (zinc finger protein 503)
- tcf7l1a (transcription factor 7 like 1a)
- znf703 (zinc finger protein 703)
- smarca4a (SWI/SNF related BAF chromatin remodeling complex subunit ATPase 4a)
- six3b (SIX homeobox 3b)
- pax2a (paired box 2a)
